Organism: Mus musculus
Source: DIANA-TarBase v9

Targets supported by HITS-CLIP (7):
- Aftph (aftiphilin)
- Cryab (crystallin, alpha B)
- Krt6a (keratin 6A)
- Lars2 (leucyl-tRNA synthetase, mitochondrial)
- Mecr (mitochondrial trans-2-enoyl-CoA reductase)
- Mob4 (MOB family member 4, phocein)
- Nucb2 (nucleobindin 2)

microRNA: mmu-miR-6903-5p
